# DNA methylation (GO:0006306)

Organism: Rattus norvegicus
Source: miEAA, GO Annotations indirect mature

microRNAs (2):
rno-miR-29b-3p, rno-miR-128-3p
